Organism: Schizosaccharomyces pombe
Source: PomBase single-locus phenotype annotations

Genes whose perturbation gives this phenotype (3):
- mcm4 (MCM DNA helicase complex subunit Mcm4): cdc21-M68 (unknown, Not assayed or wild type, Western blot assay) PMID:32341083
- rfc3 (DNA replication factor C complex subunit Rfc3): rfc3-1 (amino_acid_mutation, Not assayed or wild type, Western blot assay) PMID:26368543
- cds1 (replication checkpoint kinase cds1): cds1-D312E (amino_acid_mutation, Overexpression, Western blot assay) PMID:32341083

Further genes annotated to more specific terms (3):
- swi1 (replication fork protection complex subunit Swi1)
- rqh1 (RecQ type DNA helicase Rqh1)
- pfh1 (DNA repair and recombination protein)

Phenotype: increased histone H2A phosphorylation during vegetative growth
A cellular process phenotype observed in the vegetative growth phase of the life cycle in which histone H2A phosphorylation occurs to a greater extent than normal. All histone H2A phosphorylation may be affected, or phosphorylation of specific sites on histone H2A may be increased.
Identifier: FYPO:0002596
Parent terms: is a abnormal histone phosphorylation during vegetative growth
Child terms with annotated genes: increased histone H2A phosphorylation at rDNA during vegetative growth (3); increased histone H2A phosphorylation at centromeric tDNA during mitotic S phase (1); increased histone H2A phosphorylation during cellular response to hydroxyurea (1); increased histone H2A phosphorylation at G4 motif during vegetative growth (1); increased histone H2A phosphorylation at highly transcribed RNA polymerase II genes during vegetative growth (1); increased histone H2A phosphorylation at nucleosome-depleted regions during vegetative growth (1); increased histone H2A phosphorylation at tRNA genes during vegetative growth (1)
